Organism: Gallus gallus
Source: Gene Ontology annotations
Aspect: biological process
Evidence codes: IEA electronic annotation; ISS sequence or structural similarity

Genes annotated directly (3):
- GATA5 (GATA binding protein 5): involved in, IEA
- ATVR1 (serine/threonine-protein kinase receptor): involved in, IEA; ISS PMID:10885742
- TGFB2 (transforming growth factor beta 2): involved in, IEA

GO term: endocardial cushion fusion
The cell-cell adhesion process of mesenchymal cardiac cushion cells that contributes to the process of cushion shaping.
Identifier: GO:0003274
Parent terms: is a cell adhesion involved in heart morphogenesis; is a cell-cell adhesion; part of endocardial cushion morphogenesis
